GO term: positive regulation of phospholipid efflux
Species: Canis lupus familiaris
Database: Gene Ontology annotations
Description: Any process that activates or increases the frequency, rate or extent of phospholipid efflux.
Identifier: GO:1902995
Synonyms: positive regulation of phospholipid export; up regulation of phospholipid efflux; up regulation of phospholipid export; up-regulation of phospholipid efflux; up-regulation of phospholipid export; upregulation of phospholipid efflux
Parent terms: is a regulation of phospholipid efflux; is a positive regulation of phospholipid transport
Regulates: positively regulates phospholipid efflux
Aspect: biological process
Evidence codes: IEA electronic annotation; ISS sequence or structural similarity

Genes annotated directly (2):
- APOA1 (apolipoprotein A1): involved in, IEA; ISS
- APOE (apolipoprotein E): involved in, IEA
